GO term: ribonuclease inhibitor activity
Species: Macaca mulatta
Database: Gene Ontology annotations
Description: Binds to and stops, prevents or reduces the activity of ribonuclease.
Identifier: GO:0008428
Synonyms: RNA nuclease inhibitor activity
Parent terms: is a nuclease inhibitor activity
Child terms with annotated genes: endoribonuclease inhibitor activity (2)
Aspect: molecular function
Evidence codes: IBA biological aspect of ancestor; IEA electronic annotation

Genes annotated directly (4):
- BRAT1 (BRCA1 associated ATM activator 1): enables, IEA
- UBE3D (ubiquitin protein ligase E3D): enables, IEA
- LOC114672186: enables, IBA
- LOC720791: enables, IBA

Further genes annotated to more specific terms (2):
ABCE1, TMBIM6
